Signature: MesenchymalStemCells_Yamamoto08_1252genes
Species: Homo sapiens
Database: GeneSigDB
Description: Table S1. Up-regulation Gene List in AT-MSC-Hepa; Of the 1639 genes with a >/= 10-fold alteration in expression  1252 genes were up-regulated. Up regulated genes belonged to families of metabolic enzymes  such as alcohol dehydrogenase  UDP glucuronosyltransferase and serine protease inhibitor  and liver marker genes  such as glucose-6-phosphatase and keratin 8
Tissue: Mesenchymal Stem Cells
Study organism: Human
Platform: Custom cDNA Array
Source paper: PMID 18318837, TableS11

Genes (889):
A1CF, A2M, AADAC, ABCA12, ABCA3, ABCA6, ABCB1, ABCB11, ABCB4, ABCC11, ABCC2, ABCC3, ABCC6, ABCG5, ABLIM1, ABLIM2, AC002094.1, AC007000.1, AC010282.1, AC011472.1, AC013553.1, AC069257.9, AC091167.2, AC104650.1, ACE2,
ACKR2, ACKR3, ACMSD, ACOT12, ACP5, ACSM1, ACSM2A, ACSM2B, ACSM5, ACTG2, ACTR3C, ACVRL1, ADAMTS9, ADAMTSL3, ADCY1, ADGRD1, ADGRV1, ADH1A, ADH1B, ADH1C, ADH4, ADORA2A-AS1, ADORA3, ADRA1B, AFAP1L2,
AFM, AGT, AGXT, AGXT2, AHSG, AIF1, AIF1L, AIFM3, ALB, ALDH1A1, ALDH1L1, ALDH8A1, ALDOB, ALKAL2, ALOX15B, ALOX5, AMBP, AMDHD1, AMIGO1, ANGPTL3, ANKRD1, ANO4, ANXA13, ANXA2, ANXA3,
ANXA8L1, ANXA9, AOC3, APCDD1, APCS, APOA1, APOA2, APOB, APOC1, APOC2, APOD, APOE, APOF, APOH, AQP7, AQP9, ARAP2, AREG, ARG1, ARHGEF16, ARL14, ARSL, ART4, ASAH2B, ASGR1,
ASGR2, ASPA, ATF7IP2, AVPR1A, AZGP1, B3GNT3, B3GNT5, BAAT, BATF, BBOX1, BCAS1, BCHE, BCL2L10, BEND5, BHMT, BIK, BIRC3, BLNK, BMP2, BST2, BTBD16, C1orf115, C1orf116, C1orf162, C1orf226,
C1QA, C1QB, C2, C2orf15, C3, C4B, C4BPA, C4BPB, C5, C6, C6orf141, C8A, C8B, C9, CA2, CA9, CADM1, CAPN6, CBLC, CCDC120, CCDC3, CCDC68, CCL13, CCL18, CCL20,
CCL8, CCN5, CCND2, CCR1, CCR8, CD163, CD1D, CD24P4, CD34, CD53, CD86, CDH1, CDH16, CDKN1C, CDX2, CELSR1, CERS4, CFB, CFD, CFH, CFHR1, CFHR2, CFHR3, CFHR4, CFHR5,
CFI, CGNL1, CHI3L2, CHMP4C, CHRDL2, CHST9, CILP, CISH, CITED4, CLDN1, CLDN5, CLMN, CLRN3, CLTRN, CLU, CLYBL, CMKLR1, CMPK2, COBL, COL18A1, COL26A1, COL4A5, COL4A6, COLEC11, CP,
CPB2, CPM, CPN2, CPVL, CRACD, CRP, CTSH, CUX2, CXADR, CXCL10, CXCL11, CXCL14, CXCL6, CXCL8, CXCR4, CXXC4, CYBB, CYP19A1, CYP21A2, CYP26A1, CYP2A6, CYP2C8, CYP2J2, CYP39A1, CYP3A4,
CYP3A7, CYP4B1, CYP4F11, CYP4F12, CYP4F2, CYP7B1, CYP8B1, DACH1, DACT2, DAO, DAPK1, DAZ4, DCAF10, DCDC2, DDO, DEFB1, DEFB103B, DENND2A, DENND2D, DES, DIO1, DIO3, DIPK1B, DLK1, DMKN,
DMRTC1, DMTN, DNAH5, DNAJC12, DOCK8, DOK7, DPYS, DRC11, DSC2, DTX1, DUOX1, DUSP13B, DUSP26, DUSP6, DYDC2, EDNRB, EEF1A2, EFNA1, EGLN3, EGR2, ELF3, ENO3, ENO4, ENPEP, ENPP3,
ENPP5, ENTREP1, EPCAM, EPHA1, EPHB6, EPHX2, ERBB3, ERICH5, ERP27, ETNK2, ETNPPL, F10, F11, F11R, F12, F13B, F2, F5, F7, F9, FAAH2, FABP1, FAM107B, FAM169A, FAM174B,
FAM184A, FAM209B, FAM221A, FAM241B, FAM3B, FAM90A1, FBLN1, FBP1, FBXO2, FCGR1BP, FCGR3A, FCGR3B, FCN2, FETUB, FGA, FGB, FGF13, FGF14, FGFR3, FGG, FGL1, FLRT3, FMNL1, FMO3, FMOD,
FOLH1, FOXA1, FOXA2, FOXO1, FOXP2, FRAS1, FTCD, FUT1, FXYD1, FXYD2, FYB2, FZD5, G6PC1, GAL3ST1, GALNT15, GAS2, GATA4, GATM, GBA3, GC, GCA, GCG, GCH1, GCKR, GCNT3,
GDA, GDF10, GGT1, GGTLC1, GIMAP2, GJB1, GJB2, GKAP1, GLDC, GLDN, GLP2R, GLT1D1, GLYATL1, GNGT2, GOLGA2P3Y, GOLT1A, GPC3, GPM6B, GPRC5B, GPRC5C, GPX2, GPX3, GSTA3, GUCY1A1, GUCY1A2,
H19, H2AC1, H2AC8, HABP2, HAL, HAO1, HAVCR2, HCAR3, HES2, HEYL, HGD, HHEX, HJV, HKDC1, HLA-DMB, HLA-DRA, HMGCS2, HNF1A, HOOK1, HORMAD1, HP, HPD, HPN, HPX, HRG,
HS6ST2, HSD11B1, HSD11B2, HSD17B2, HSD17B6, HSD3B1, HSPA12B, HSPB3, HTRA3, HYAL4, ICA1, IFNLR1, IGF1, IGF2, IGF2BP3, IGFALS, IGFBP1, IGFBP2, IGSF22, IGSF23, IGSF3, IL17RB, IL18R1, IL1R2, IL32,
IL33R, INAVA, INHBB, INHBE, INPP5D, IP6K3, IQGAP2, IRAG2, IRF8, ISX, ITGA7, ITGA9, ITGB2, ITGB6, ITIH1, ITIH2, ITIH3, ITIH4, JAM2, JAML, JUP, KANK1, KCNE3, KCNIP4, KCNJ16,
KCNQ1, KDF1, KHK, KIAA1958, KIF12, KIF5C, KLB, KLF15, KLHL23, KLKB1, KLRC1, KLRC2, KLRC3, KMO, KNDC1, KNG1, KRT1, KRT222, KRT8, KRTAP15-1, KRTDAP, KYNU, LAD1, LAMA3, LAMA5,
LAMC2, LBP, LCN2, LCP2, LDLRAD4, LEAP2, LECT2, LEFTY1, LEP, LGALS2, LGALS9, LGSN, LHX2, LILRB5, LIPC, LIPH, LONRF2, LPAL2, LPL, LRATD2, LRG1, LRMDA, LRP1B, LRP2, LRRC31,
LRRC8B, LRRN1, LSP1, LTB, LYZ, MAF, MAL2, MAOA, MAOB, MAP1LC3C, MAP7, MARCO, MARK1, MARVELD2, MAT1A, MBL2, MBNL3, MERTK, MEX3A, MFAP4, MGAT3, MGAT4A, MIA2, MLXIPL, MMD,
MMP10, MMP27, MMP7, MOB3B, MPZL2, MS4A4A, MS4A7, MST1, MTDH, MTTP, MTUS1, MUSTN1, MYCT1, MYO18B, MYO5B, MYO5C, MYO7A, MYRF, NANOS1, NAP1L1, NAT8, NCF2, NDRG2, NEBL, NEDD4L,
NEU4, NFE2L3, NFIB, NGEF, NGFR, NHERF1, NLGN4X, NMNAT3, NPM2, NPPB, NPTX2, NR0B2, NR1H4, NR1I2, NRAP, NRCAM, NSUN7, NTF3, NTN1, OAS1, OCLN, OGDHL, OGN, OLFML2A, OMD,
ONECUT1, ONECUT2, OPN3, ORM1, ORM2, OTC, P2RX7, P2RY2, PAG1, PAH, PALMD, PAPLN, PAQR9, PARD6B, PCBP3, PCDHAC2, PCK1, PCM1, PCSK4, PCSK6, PDE3B, PDE9A, PDGFD, PDGFRL, PDHA2,
PDK4, PDPN, PDZK1, PDZK1IP1, PFKFB1, PGCKA1, PHYHIPL, PIGR, PIK3AP1, PIK3C2G, PKHD1, PKIB, PLA1A, PLA2G12B, PLA2G2A, PLA2G7, PLAAT2, PLCH1, PLCXD3, PLEKHA6, PLEKHG1, PLG, PLGLB2, PLIN4, PLS1,
PLXNC1, PMCHL1, PON1, POU2AF3, PPARGC1A, PPL, PPP1R14A, PPP1R1B, PPP1R9A, PRAP1, PRG4, PRKAA2, PROC, PRODH2, PROM1, PROSER2, PROX1, PROZ, PRR15L, PRRG4, PRXL2A, PSD4, PTGDS, PTGS1, PTH1R,
PTPN20, PTPN3, PTPRE, PWWP3B, PZP, RAB11FIP1, RAB17, RAB37, RAB3C, RAB3D, RAG1, RALGPS1, RAMP2, RAPGEF5, RARRES1, RARRES2, RASD1, RASEF, RASSF2, RASSF4, RBM47, RBP1, RBP3, RBP4, RBPMS2,
RDH12, REPS2, RETREG1, RGCC, RGL3, RGS9, RHPN2, RIMS3, RIPOR2, RIPOR3, RND1, RNF144A, RNF157, RNF43, RP11-35N6.1, RP5-862P8.2, RPL24, RPS12, RRAD, RSAD2, RSPO1, RUNDC3B, S100A14, S100A8, S100A9,
SAA1, SAA3P, SAA4, SALL1, SAMD5, SCG2, SEC14L4, SELENOP, SEMA3G, SEMA4G, SEPTIN4, SERINC2, SERPINA1, SERPINA10, SERPINA11, SERPINA3, SERPINA4, SERPINA5, SERPINA6, SERPINA7, SERPINC1, SERPIND1, SERPING1, SFRP2, SGK2,
SHANK2, SHISA2, SIGLEC10, SIPA1L2, SKAP1, SLAIN1, SLC13A5, SLC17A1, SLC17A2, SLC17A3, SLC19A3, SLC22A9, SLC23A1, SLC25A18, SLC26A2, SLC27A2, SLC2A2, SLC2A8, SLC35F3, SLC36A1, SLC37A1, SLC40A1, SLC44A3, SLC5A9, SLC6A12,
SLC7A9, SLCO1B1, SLCO1B3, SLCO2B1, SLCO4C1, SLPI, SMOC2, SMPX, SNAP25, SNX10, SOSTDC1, SOX5, SOX6, SPARCL1, SPI1, SPINT1, SPINT2, SPON1, SPP2, SPRY1, SRSF12, SSUH2, ST14, ST6GAL1, ST8SIA1,
STAB1, STAP2, STARD10, STBD1, STMN2, STON2, SULT1A1, SULT1A2, SULT1A4, SULT1B1, SULT1C2, SULT1C4, SULT1E1, SULT2A1, SUSD3, SYNGR2, SYT12, SYT13, SYT17, TAC1, TACSTD2, TAS2R1, TC2N, TCF7L2, TCIM,
TDO2, TEC, TESC, TESMIN, TEX11, TF, THRB, THSD7A, TIE1, TIMD4, TKTL2, TLCD4, TLE2, TLR5, TM4SF5, TMC5, TMC6, TMED5, TMEM132A, TMEM139, TMEM140, TMEM150C, TMEM156, TMEM176A, TMEM176B,
TMEM266, TMEM37, TMEM45B, TMPRSS6, TMT1B, TNFRSF10C, TNFSF10, TNFSF11, TNFSF14, TPD52, TRIM15, TRIM55, TRIM9, TRPM8, TSPAN15, TSPAN7, TSPAN8, TTC39A, TTN, TTR, TTTY21, TUBB2B, TXLNB, TYRP1, UBASH3A,
UBD, UGT1A6, UGT2A3, UGT2B10, UGT2B11, UGT2B15, UGT2B17, UGT2B28, UGT2B4, UGT2B7, UNC5CL, UNC93A, VAMP8, VCAM1, VEGFD, VIL1, VIT, VNN1, VNN2, VNN3P, VSIG4, VWA1, WDR72, WFDC1, WNK3,
WSCD1, WWC1, XIST, XPO6, ZBED10P, ZBTB16, ZBTB46, ZFHX2, ZIM2, ZNF219, ZNF257, ZNF385B, ZNF704, ZNF99
